# BMPR2 (bone morphogenetic protein receptor type 2)

Organism: Homo sapiens
Source: KEA3, STRING library
Content: functional partners from STRING

Associated proteins (1399):
A1BG-AS1 ABCA1 ABHD1 ABI1 ABI2 ABI3 ACAN ACE ACE2 ACKR3 ACP5 ACSL3 ACSL4 ACTA2 ACTB ACTG1 ACTR1A ACTR1B ACTR2 ACVR1 ACVR1B ACVR1C ACVR2A ACVR2B ACVRL1
ADAMTS19 ADAMTS7 ADGRA2 ADGRA3 ADGRB1 ADGRL4 ADM AFAP1 AGO1 AGO2 AGO4 AGRN AGTR1 AHSG AIMP1 AKT1 ALB ALCAM ALG1 ALG11 ALG1L1P ALG1L2 ALG2 ALK ALOX5
ALPL AMBP AMH AMHR2 ANGPT1 ANKHD1 ANKRD17 ANKRD46 ANXA5 APC APC2 APLN APLNR APOA1 APOE APP AQP4 AR ARF1 ARF3 ARF4 ARF5 ARF6 ARHGEF12 ARL1
ARL10 ARL11 ARL13B ARL14 ARL15 ARL16 ARL17A ARL17B ARL3 ARL4A ARL4C ARL4D ARL5A ARL5B ARL5C ARL6 ARL8A ARL8B ARL9 ARMH4 ARRB1 ASB10 ASNS ATAD1 ATAD2B
ATF2 ATL1 ATP5F1B ATP7A ATP7B ATR ATXN2 ATXN2L AXIN1 AXIN2 AZI2 BAMBI BARX1 BAZ1B BAZ2A BCL11A BDNF BGLAP BGN BIRC6 BMP1 BMP10 BMP15 BMP2 BMP3
BMP4 BMP5 BMP6 BMP7 BMP8A BMP8B BMPER BMPR1A BMPR1B BPTF BRD4 BRK1 BTG2 BUB1B-PAK6 C4BPA CABP1 CABP4 CADM1 CADM3 CALML4 CAMK2A CAMK2D CAMK2G CAP2 CASK
CASKIN2 CASP3 CAV1 CAV2 CBL CBLB CBLC CBLN2 CCL2 CCL5 CCN2 CCNB1 CCNB2 CCND1 CCNE1 CCNE2 CD248 CD34 CD4 CD40LG CD44 CD5 CD55 CD68 CD69
CD72 CD80 CD86 CDC34 CDC42 CDH1 CDH11 CDH15 CDH17 CDH2 CDH3 CDH5 CDK4 CDKN1A CDKN1B CDKN1C CDKN2A CDKN2B CDKN2C CDKN3 CER1 CERS1 CFL1 CFL2 CHAT
CHD1 CHD7 CHKA CHKB CHRD CHRDL1 CHRDL2 CLCN2 CLDN4 CLDN6 CLIC4 CLIP4 CLK3 CNTFR COL12A1 COL16A1 COL1A1 COL1A2 COL2A1 COL3A1 COL4A1 COL4A2 COL5A1 COL5A2 COL5A3
COL6A2 COL6A3 COL9A3 COPS3 CORIN CPAP CPLANE2 CPS1 CRBN CREBBP CRELD1 CRIM1 CRIPTO CRK CRKL CSF1R CSF2 CSNK2B CTBP1 CTDNEP1 CTDSP1 CTDSPL CTLA4 CTNNB1 CTNNBIP1
CTSK CUL4B CXCL12 CXCL8 CXCL9 CXCR4 CYCS CYFIP1 CYP11A1 CYP17A1 CYP19A1 CYP1B1 CYTIP DAAM1 DAB2 DAZL DCN DDAH1 DDAH2 DDX5 DDX6 DECR1 DERL1 DERL2 DERL3
DICER1 DIRAS1 DIRAS2 DIRAS3 DKK1 DLG1 DLG2 DLG3 DLG4 DLG5 DLL1 DLL4 DLX1 DLX2 DLX3 DLX5 DMC1 DMD DMRT1 DNAJC27 DNTT DOK1 DOK2 DOK3 DOK4
DOK5 DOK6 DOK7 DPM1 DRC5 DROSHA DSPP DSTN DTNBP1 DUSP1 DUSP10 DUSP22 DUSP26 DUSP6 DVL1 DVL2 DVL3 DYNLT1 DYRK1A E2F1 E2F3 E2F4 E2F7 E2F8 EDN1
EDNRA EDNRB EFNA1 EFNA2 EFNA3 EFNA4 EFNA5 EFNB1 EFNB2 EFNB3 EGF EGFLAM EGFR EIF2AK4 EIF4EBP3 EIF4G1 EIF4G2 ELN ENG ENO1 ENO2 ENO3 ENO4 ENTHD1 EP300
EPAS1 EPN1 EPN2 EPN3 EPPIN EPS15 EPS15L1 ERAS ERBB2 ERLEC1 ESR1 ETNK1 ETNK2 EXT2 EYA2 EYS EZH2 F2RL3 FAM174C FBLN2 FBN1 FCHSD1 FCHSD2 FDPS FGF1
FGF10 FGF13 FGF18 FGF2 FGF4 FGF7 FGF8 FGF9 FGFR1 FGFR2 FGFR3 FHL2 FKBP10 FKBP11 FKBP14 FKBP15 FKBP1A FKBP1B FKBP1C FKBP2 FKBP3 FKBP4 FKBP5 FKBP6 FKBP7
FKBP8 FKBP9 FLII FLNA FLNB FLT1 FMN1 FMNL1 FMR1 FN1 FNBP1 FNBP1L FOS FOXA1 FOXC1 FOXC2 FOXD3 FOXF1 FOXG1 FOXH1 FOXL1 FOXL2 FOXO1 FOXO3 FOXP1
FOXP2 FOXP3 FRAT1 FRAT2 FRMD3 FRMPD2 FRS2 FRS3 FRZB FSHB FSHR FST FSTL1 FSTL3 FURIN FXR1 FXR2 FYRD1 FZD1 FZD10 FZD2 FZD3 FZD4 FZD5 FZD6
FZD7 FZD8 FZD9 GAB3 GABRA4 GABRA6 GAK GAPDH GATA1 GATA2 GATA3 GATA4 GATA6 GCM2 GDF1 GDF10 GDF11 GDF15 GDF2 GDF3 GDF5 GDF6 GDF7 GDF9 GDNF
GEM GJA1 GLCCI1 GLI1 GLI2 GLI3 GOPC GPC1 GPC3 GPN2 GRAP GRAP2 GRAPL GRB2 GREM1 GREM2 GRID2IP GRIK1 GRIK2 GRIK3 GRIP1 GRIP2 GUK1 GYS1 GYS2
H3-7 HACE1 HAMP HAND2 HAS2 HBB HDAC1 HECW1 HECW2 HELZ2 HES1 HES5 HEY1 HEY2 HFE HGF HGS HHIP HIF1A HIPK3 HJV HLX HNF4A HPRT1 HRAS
HSD3B1 HSP90AA1 HSP90AB1 HSP90B1 HSPA5 HSPBP1 HSPG2 HTR1B HTR2A HTR2B HTR7 HUNK IBSP ICAM1 ID1 ID2 ID3 ID4 IDS IFNG IFNGR2 IGDCC3 IGF1 IGF2 IGFBP2
IGFBP3 IGHV3-11 IGHV3-15 IGHV3-43D IGHV4-38-2 IGLL5 IHH IL15 IL16 IL17A IL17F IL1B IL2 IL23R IL2RA IL6 IL6ST IL9 ILK ILKAP INHA INHBA INHBB INHBC INHBE
INPP5B INPP5D INPP5E INPP5J INPP5K INPPL1 INS INS-IGF2 IPO11 IRS1 IRS2 IRS4 ISL1 ITCH ITGA2 ITGA4 ITGA9 ITGAV ITGB1 ITGB2 ITGB6 ITGB8 ITPKB ITPKC ITSN1
ITSN2 IVD JAG1 JAG2 JUN JUND KALRN KANK4 KCNA5 KCNK3 KCP KDM6A KDM6B KDR KIAA1614 KIDINS220 KIF11 KIF16B KIF1B KIF24 KIF26B KIF2A KIF2C KIT KITLG
KLF2 KLF4 KLF5 KLF6 KLHDC1 KLHDC2 KRAS KRIT1 KRT14 KRT5 LEF1 LEFTY1 LEFTY2 LEP LGR5 LHCGR LHX2 LHX8 LIF LIFR LIG3 LIMCH1 LIMK1 LIMK2 LMX1B
LNX1 LNX2 LOC102724560 LONRF2 LOX LPCAT1 LPCAT2 LRGUK LRIG1 LRIG2 LRIG3 LRIT1 LRIT2 LRIT3 LRP5 LRP6 LRRC4C LRRFIP1 LRRIQ1 LRRN1 LTBP1 LTBP2 MAF MAFB MAGEC1
MAGEC2 MAGI3 MAP1A MAP1B MAP2K1 MAP2K2 MAP2K4 MAP2K5 MAP2K6 MAP2K7 MAP3K15 MAP3K5 MAP3K6 MAP3K7 MAPK1 MAPK11 MAPK12 MAPK13 MAPK14 MAPK15 MAPK3 MAPK4 MAPK6 MAPK7 MAPK8
MCAM MCM8 MCM9 MDK MEF2A MEF2C MEF2D MELK MGAM MGP MIB1 MIB2 MLLT3 MMP12 MMP13 MMP2 MMP9 MPDZ MPHOSPH8 MPZL1 MRAS MRPL16 MRPL41 MRTFA MSTN
MSX1 MSX2 MTOR MYC MYCBP2 MYCN MYH11 MYL1 MYL7 MYO5A MYO6 MYOC MYOCD MYSM1 NANOG NAP1L2 NCKAP1 NCKAP1L NCOA3 NEDD4 NEDD4L NEDD9 NEK9 NEO1 NES
NF1 NFATC1 NFATC2 NGF NHERF1 NHERF2 NHERF4 NIM1K NIPA1 NIPA2 NIPAL1 NIPAL4 NIPBL NKX2-1 NKX2-5 NME6 NME8 NODAL NOG NOS3 NOTCH1 NOTCH2 NOTCH3 NOTCH4 NOX1
NOX4 NPAP1 NPPB NR0B1 NR2F1 NR2F2 NR4A1 NRARP NRAS NSF NSMCE3 NTF3 NTF4 NUDT14 NUMB NUMBL OAF OAT OCA2 OCLM OCRL OLIG1 ONECUT1 OPTN OR2AG1
OR52E8 OS9 PAEP PAG1 PAH PAK1 PAK2 PAK3 PAK4 PAK5 PARD3 PARD3B PARD6A PARD6B PARD6G PASK PATJ PAWR PAX6 PAX8 PCBP2 PDCD4 PDCD6IP PDE5A PDGFA
PDGFB PDGFD PDGFRA PDGFRB PDLIM5 PDP1 PDP2 PDPK1 PDPR PDZD11 PDZD2 PDZD7 PDZK1 PDZK1IP1 PEA15 PECAM1 PEG10 PFKFB2 PGR PHLPP2 PI3 PI4KA PIDD1 PIGA PIK3C2A
PIK3C2B PIK3CA PIK3CB PIK3CD PIK3CG PIM1 PIM2 PIM3 PITX1 PKLR PKM PLCB1 PLCB2 PLCB3 PLCB4 PLCD1 PLCD3 PLCD4 PLCE1 PLCG1 PLCG2 PLCH1 PLCH2 PLCL1 PLCL2
PLCZ1 PLEKHG4B PLSCR1 PLSCR2 PLSCR3 PLSCR4 PLSCR5 PLXNA2 POSTN POTEF POU3F4 POU5F1 PP2D1 PPARG PPEF1 PPEF2 PPM1A PPM1B PPM1D PPM1E PPM1F PPM1G PPM1K PPM1L PPM1N
PPP1CA PPP1CB PPP1CC PPP1R12A PPP1R15A PPP1R2 PPP1R8 PPP2CA PPP2CB PPP2R2A PPP2R2D PPP2R5A PPP2R5B PPP2R5C PPP2R5D PPP2R5E PPP3CA PPP3CB PPP3CC PPP4C PPP5C PPP5D1P PPP6C PPTC7 PRAM1
PREX1 PREX2 PRKAA1 PRKAA2 PRKAB1 PRKAB2 PRKAR2B PRKDC PRKG1 PRKG2 PRM2 PRMT1 PROM1 PROX1 PRRG4 PRRX1 PSEN1 PTCH1 PTCRA PTEN PTGIR PTGIS PTGS2 PTH PTPN1
PTPN11 PTPN12 PTPN13 PTPN14 PTPN18 PTPN2 PTPN20 PTPN21 PTPN22 PTPN23 PTPN3 PTPN4 PTPN5 PTPN6 PTPN7 PTPN9 PTPRA PTPRB PTPRC PTPRD PTPRE PTPRF PTPRG PTPRH PTPRJ
PTPRK PTPRM PTPRN PTPRN2 PTPRO PTPRQ PTPRR PTPRS PTPRT PTPRU PTPRZ1 PVR PXN PYCARD RAB11A RAB11B RAB12 RAB14 RAB25 RAB2A RAB2B RAB39A RAB39B RAB42 RAB4A
RAB4B RAB5A RABGEF1 RABL2A RABL2B RAC1 RAC2 RAC3 RACGAP1 RACK1 RAD51 RAD51B RAD51C RAD51D RALA RALB RAP1A RAP1B RAP2A RAP2B RAP2C RASD1 RASD2 RASL10A RASL10B
RASL11A RASL11B RASL12 RB1 RBM28 RBPJ RECK RECQL4 REM1 REM2 REN RERG RERGL RESP18 RFX3 RGMA RGMB RGS1 RGS10 RGS11 RGS12 RGS13 RGS14 RGS16 RGS17
RGS18 RGS19 RGS2 RGS20 RGS21 RGS3 RGS4 RGS5 RGS6 RGS7 RGS8 RGS9 RHBDL3 RHEB RHEBL1 RHOA RHOB RHOBTB1 RHOBTB2 RHOBTB3 RHOC RHOD RHOF RHOG RHOH
RHOJ RHOQ RHOT1 RHOT2 RHOU RHOV RHPN1 RHPN2 RICTOR RIT1 RIT2 RLF RNASE11 RND1 RND2 RND3 RNF11 RNF111 RORC RPL10 RPL10L RPL11 RPL13 RPL35A RPS10
RPS19 RPS6KB1 RRAD RRAS RRAS2 RSPO1 RTN4 RUNX2 RUSF1 S100A1 S100A4 SACK1G SAMD1 SAMD5 SAMSN1 SAP30L SASH1 SASH3 SCN4A SDHC SEMA4F SERPINE1 SFN SFRP1 SFRP2
SGK1 SGK3 SH2D1A SH2D1B SH3PXD2B SHANK1 SHANK2 SHC1 SHC2 SHC3 SHC4 SHH SIL1 SIRT3 SIX1 SKIL SKP1 SLC11A1 SLC11A2 SLC18A3 SLC24A5 SLC27A4 SLC2A1 SLC2A4 SLC6A4
SLIT2 SLIT3 SMAD1 SMAD2 SMAD3 SMAD4 SMAD5 SMAD6 SMAD7 SMAD9 SMARCA5 SMARCC1 SMARCC2 SMARCD1 SMN1 SMN2 SMURF1 SMURF2 SNAI1 SNAI2 SNCA SNIP1 SNRNP70 SNTG1 SNX16
SOD2 SOS1 SOST SOSTDC1 SOX2 SOX3 SOX5 SOX6 SOX8 SOX9 SP7 SPARC SPART SPAST SPINT1 SPINT2 SPINT3 SPINT4 SPNS1 SPNS2 SPNS3 SPP1 SPRED1 SPRY1 SPRY2
SPRY4 SRC SRD5A1 SRD5A2 SRF SRGAP3 STAT1 STAT2 STAT3 STAT4 STAT5A STAT5B STAT6 STK11 STK40 SYCE1 SYNJ1 SYNJ2 SYNJ2BP SYPL1 SYT1 SYT2 TAB1 TAB2 TAF7
TAF7L TAGLN TAMALIN TANC1 TBKBP1 TBX1 TBX20 TBX21 TBX3 TBX4 TBX5 TECRL TEK TERT TFPI TFPI2 TFR2 TFRC TGFA TGFB1 TGFB2 TGFB3 TGFBR1 TGFBR2 TGFBR3
TGM2 THBS1 THPO THY1 TIMP1 TIMP3 TJP1 TLL1 TLR4 TLX2 TMEM100 TMPRSS6 TMTC2 TMX3 TNF TNFRSF11B TNFRSF25 TNFSF10 TNFSF11 TNMD TNS1 TNS2 TNS3 TOPBP1 TP53
TP53RK TPH1 TPM1 TRAF6 TRAF7 TRAP1 TRIB1 TRIB2 TRIB3 TRIM23 TRIO TRIP10 TRPC1 TRPC3 TRPC4 TRPC5 TRPC6 TSC22D1 TSKU TSR1 TSSK1B TSSK2 TSSK3 TSSK4 TSSK6
TTN TUBGCP5 TWIST1 TWIST2 TWSG1 TYRP1 UAP1 UAP1L1 UBE2A UBE2B UBE2C UBE2D1 UBE2D2 UBE2D3 UBE2D4 UBE2E1 UBE2E2 UBE2E3 UBE2G1 UBE2I UBE2J1 UBE2K UBE2L3 UBE2L6 UBE2N
UBE2O UBE2R2 UBE2S UBE2T UBE2U UBE2W UBE2Z UBR1 UBR2 UGP2 USH1C USP15 USP26 USP32 USP45 VASH1 VAV1 VAV2 VAV3 VCAM1 VCP VEGFA VEGFC VIP VPREB1
VPS35 VWCE VWF WAS WASL WBP2NL WDR36 WDR64 WFDC13 WFDC6 WFDC8 WHRN WIF1 WNT1 WNT11 WNT2 WNT2B WNT3 WNT3A WNT4 WNT5A WNT5B WNT7A WNT7B WNT9A
WNT9B WT1 WWP1 XIAP XRCC3 YOD1 YWHAB YWHAE YWHAG YWHAH YWHAQ YWHAZ ZEB1 ZEB2 ZFYVE1 ZFYVE16 ZFYVE19 ZFYVE9 ZNF423 ZNF534 ZNF618 ZNF622 ZNF79 ZP2
